Relations of Homo sapiens SH2D3C in curated interaction databases, through Pathway Commons

SH2D3C interacts with ABHD14B (IntAct/BioGRID) [PMID 31980649]; ACAT1 (IntAct/BioGRID) [PMID 31980649]; ACOT7 (IntAct/BioGRID) [PMID 31980649]; ACSL5 (IntAct/BioGRID) [PMID 31980649]; ACTN4 (IntAct/BioGRID) [PMID 31980649]; ADK (IntAct/BioGRID) [PMID 31980649]; AGPAT4 (IntAct/BioGRID) [PMID 31980649]; AKAP12 (IntAct/BioGRID) [PMID 31980649]; ALCAM (IntAct/BioGRID) [PMID 31980649]; ALDH18A1 (IntAct/BioGRID) [PMID 31980649]; ALDH1A3 (IntAct/BioGRID) [PMID 31980649]; ANXA2 (IntAct/BioGRID) [PMID 31980649]; ANXA2P2 (IntAct) [PMID 31980649]; ANXA3 (IntAct/BioGRID) [PMID 31980649]; AP3S1 (IntAct/BioGRID) [PMID 31980649]; AR (IntAct/BioGRID) [PMID 24728074]; ARHGDIA (IntAct/BioGRID) [PMID 31980649]; ARMC6 (IntAct/BioGRID) [PMID 31980649]; ATP5IF1 (IntAct/BioGRID) [PMID 31980649]; ATP5PO (BioGRID) [PMID 31980649]; B4GALT5 (IntAct/BioGRID) [PMID 31980649]; BCAR1 (IntAct/DIP/BioGRID/HPRD) [PMID 10692442, 22081014, 33961781]; CAMK2D (IntAct/BioGRID) [PMID 31980649]; CARD11 (HPRD) [PMID 16825666]; CARMIL1 (IntAct/BioGRID) [PMID 31980649].
SH2D3C interacts with CAT (IntAct/BioGRID) [PMID 31980649]; CAV1 (IntAct/DIP) [PMID 20808760]; CCAR2 (IntAct/BioGRID) [PMID 31980649]; CDC20 (IntAct/BioGRID) [PMID 31980649]; CEP192 (IntAct/BioGRID) [PMID 31980649]; CISD1 (IntAct/BioGRID) [PMID 31980649]; CKB (IntAct/BioGRID) [PMID 31980649]; CLIC1 (IntAct/BioGRID) [PMID 31980649]; CLN6 (IntAct/BioGRID) [PMID 31980649]; COMT (IntAct/BioGRID) [PMID 31980649]; COQ8A (IntAct/BioGRID) [PMID 31980649]; COTL1 (IntAct/BioGRID) [PMID 31980649]; CRIP1 (IntAct/BioGRID) [PMID 31980649]; CS (IntAct/BioGRID) [PMID 31980649]; CYB5R1 (IntAct/BioGRID) [PMID 31980649]; DDX11L8 (IntAct/BioGRID) [PMID 31980649]; DDX12P (IntAct) [PMID 31980649]; DDX42 (IntAct/BioGRID) [PMID 31980649]; DEK (IntAct/BioGRID) [PMID 31980649]; DIS3 (IntAct/BioGRID) [PMID 31980649]; DNAAF5 (IntAct/BioGRID) [PMID 31980649]; DNAJB1 (IntAct/BioGRID) [PMID 31980649]; DPP7 (IntAct/BioGRID) [PMID 31980649]; EFS (IntAct/BioGRID/HPRD) [PMID 16189514, 31515488]; EGFR (IntAct/BioGRID) [PMID 22973453, 24658140, 25402006, 31980649].
SH2D3C interacts with EHD2 (IntAct/BioGRID) [PMID 31980649]; EIF2A (IntAct/BioGRID) [PMID 31980649]; EIF4A3 (IntAct/BioGRID) [PMID 31980649]; EPHB2 (HPRD) [PMID 10542222]; ERBB2 (BioGRID) [PMID 22973453]; ERBB3 (BioGRID) [PMID 22973453]; ERBB4 (BioGRID) [PMID 22973453]; ERGIC2 (IntAct/BioGRID) [PMID 31980649]; EXOC4 (IntAct/BioGRID) [PMID 31980649]; EZR (IntAct/BioGRID) [PMID 31980649]; FARSB (IntAct/BioGRID) [PMID 31980649]; FASTKD2 (IntAct/BioGRID) [PMID 31980649]; G6PD (IntAct/BioGRID) [PMID 31980649]; GAA (IntAct/BioGRID) [PMID 31980649]; GART (IntAct/BioGRID) [PMID 31980649]; GEMIN5 (IntAct/BioGRID) [PMID 31980649]; GLI3 (BioGRID) [PMID 31980649]; GLYR1 (IntAct/BioGRID) [PMID 31980649]; GMPPA (IntAct/BioGRID) [PMID 31980649]; GRHPR (IntAct/BioGRID) [PMID 31980649]; GRPEL1 (IntAct/BioGRID) [PMID 31980649]; GSN (IntAct/BioGRID) [PMID 31980649]; GSTO1 (IntAct/BioGRID) [PMID 31980649]; GSTP1 (IntAct/BioGRID) [PMID 31980649]; GTF3C4 (IntAct/BioGRID) [PMID 31980649].
SH2D3C interacts with HDGF (IntAct/BioGRID) [PMID 31980649]; HINT2 (IntAct/BioGRID) [PMID 31980649]; HLA-B (IntAct/BioGRID) [PMID 31980649]; HLA-C (IntAct/BioGRID) [PMID 31980649]; HNF4A (BIND) [PMID 14988562]; HPS5 (IntAct/BioGRID) [PMID 31980649]; HSD17B11 (IntAct/BioGRID) [PMID 31980649]; HSPB1 (IntAct/BioGRID) [PMID 31980649]; HYOU1 (IntAct/BioGRID) [PMID 31980649]; IDH1 (IntAct/BioGRID) [PMID 31980649]; IGF2BP3 (IntAct/BioGRID) [PMID 31980649]; IPO4 (IntAct/BioGRID) [PMID 31980649]; ISG15 (IntAct/BioGRID) [PMID 31980649]; ITPRID2 (IntAct/BioGRID) [PMID 31980649]; KIAA2013 (IntAct/BioGRID) [PMID 31980649]; KIT (IntAct/BioGRID) [PMID 24728074]; LDLR (IntAct/BioGRID) [PMID 31980649]; LEMD2 (IntAct/BioGRID) [PMID 31980649]; LPP (IntAct/BioGRID) [PMID 31980649]; LYN (BioGRID) [PMID 23503679]; MALL (IntAct/BioGRID) [PMID 31980649]; MAPK1 (HPRD) [PMID 10692442]; MARCKSL1 (IntAct/BioGRID) [PMID 31980649]; MAX (BIND) [PMID 12808131]; MET (IntAct/BioGRID) [PMID 24728074].
SH2D3C interacts with MYC (BIND) [PMID 12808131]; MYO6 (IntAct/BioGRID) [PMID 31980649]; NDRG1 (IntAct/BioGRID) [PMID 31980649]; NEDD8 (IntAct/BioGRID) [PMID 31980649]; NEDD9 (BioGRID/HPRD) [PMID 10692442]; NEK4 (IntAct/BioGRID) [PMID 25798074]; NOC2L (IntAct/BioGRID) [PMID 31980649]; NQO1 (IntAct/BioGRID) [PMID 31980649]; NUDT18 (HPRD) [PMID 16189514]; OSBPL8 (IntAct/BioGRID) [PMID 31980649]; OTUB1 (IntAct/BioGRID) [PMID 31980649]; PAFAH1B2 (IntAct/BioGRID) [PMID 31980649]; PAFAH1B3 (IntAct/BioGRID) [PMID 31980649]; PARS2 (IntAct/BioGRID) [PMID 31980649]; PDLIM5 (IntAct/BioGRID) [PMID 31980649]; PGK1 (IntAct/BioGRID) [PMID 31980649]; PGM3 (IntAct/BioGRID) [PMID 31980649]; POLE (IntAct/BioGRID) [PMID 31980649]; POLR2A (IntAct/BioGRID) [PMID 31980649]; PON2 (IntAct/BioGRID) [PMID 31980649]; POP7 (IntAct/BioGRID) [PMID 31980649]; PPIA (IntAct/BioGRID) [PMID 31980649]; PPID (IntAct/BioGRID) [PMID 31980649]; PRDX2 (IntAct/BioGRID) [PMID 31980649]; PRPS1 (IntAct/BioGRID) [PMID 31980649].
SH2D3C interacts with PRPS2 (IntAct/BioGRID) [PMID 31980649]; PRPSAP1 (IntAct/BioGRID) [PMID 31980649]; PRPSAP2 (IntAct/BioGRID) [PMID 31980649]; PSAT1 (IntAct/BioGRID) [PMID 31980649]; PTCD2 (IntAct/BioGRID) [PMID 31980649]; PTGES3 (IntAct/BioGRID) [PMID 31980649]; PTK2B (HPRD) [PMID 12486027]; PTPRF (IntAct/BioGRID) [PMID 31980649]; PYCR1 (IntAct/BioGRID) [PMID 31980649]; PYCR2 (IntAct/BioGRID) [PMID 31980649]; RCC2 (IntAct/BioGRID) [PMID 31980649]; RIF1 (IntAct/BioGRID) [PMID 31980649]; RIN1 (IntAct/BioGRID) [PMID 31980649]; RIOX2 (IntAct/BioGRID) [PMID 31980649]; RNF213 (IntAct/BioGRID) [PMID 31980649]; RNPEP (IntAct/BioGRID) [PMID 31980649]; SDF4 (IntAct/BioGRID) [PMID 31980649]; SLC25A12 (IntAct/BioGRID) [PMID 31980649]; SLC25A40 (IntAct/BioGRID) [PMID 31980649]; SLC29A1 (IntAct/BioGRID) [PMID 31980649]; SLC43A3 (IntAct/BioGRID) [PMID 31980649]; SLC4A7 (IntAct/BioGRID) [PMID 31980649]; SNCAIP (BioGRID/HPRD) [PMID 16169070]; SRBD1 (IntAct/BioGRID) [PMID 31980649]; SRC (HPRD) [PMID 15272013].
SH2D3C interacts with SRSF2 (IntAct/BioGRID) [PMID 31980649]; STIM2 (IntAct/BioGRID) [PMID 31980649]; STK39 (IntAct/BioGRID) [PMID 31980649]; SUCLG1 (IntAct/BioGRID) [PMID 31980649]; TAF1 (BIND) [PMID 12808131]; TBC1D9B (IntAct/BioGRID) [PMID 31980649]; TBCD (IntAct/BioGRID) [PMID 31980649]; TIMMDC1 (IntAct/BioGRID) [PMID 31980649]; TLCD1 (IntAct/BioGRID) [PMID 31980649]; TLN1 (IntAct/BioGRID) [PMID 31980649]; TMEM126A (IntAct/BioGRID) [PMID 31980649]; TMEM14B (IntAct/BioGRID) [PMID 31980649]; TMEM14DP (IntAct/BioGRID) [PMID 31980649]; TRAF2 (IntAct/BioGRID) [PMID 31980649]; TRIM72 (IntAct/BioGRID) [PMID 31980649]; TRIP6 (IntAct/BioGRID) [PMID 31980649]; TTLL12 (IntAct/BioGRID) [PMID 31980649]; TUBA4A (IntAct/BioGRID) [PMID 31980649]; TXNDC12 (IntAct/BioGRID) [PMID 31980649]; UBA1 (IntAct/BioGRID) [PMID 31980649]; UBE4A (IntAct/BioGRID) [PMID 31980649]; UHRF1 (IntAct/BioGRID) [PMID 31980649]; USP24 (IntAct/BioGRID) [PMID 31980649]; USP34 (IntAct/BioGRID) [PMID 31980649]; VPS29 (IntAct/BioGRID) [PMID 31980649].
SH2D3C interacts with WDR13 (IntAct/BioGRID) [PMID 31980649]; WNT16 (IntAct/BioGRID) [PMID 31980649]; YWHAG (IntAct/BioGRID) [PMID 31980649]; YWHAZ (IntAct/BioGRID) [PMID 31980649].